GO term: positive regulation of post-translational protein modification
Species: Homo sapiens
Database: Gene Ontology annotations
Description: Any process that activates or increases the frequency, rate or extent of post-translational protein modification.
Identifier: GO:1901875
Synonyms: activation of post-translational amino acid modification; activation of post-translational modification; activation of posttranslational amino acid modification; activation of posttranslational modification; activation of posttranslational protein modification; activation of PTM
Parent terms: is a positive regulation of protein modification process; is a regulation of post-translational protein modification
Regulates: positively regulates post-translational protein modification
Child terms with annotated genes: positive regulation of protein modification by small protein conjugation or removal (117)
Aspect: biological process
Evidence codes: IMP mutant phenotype

Genes annotated directly (1):
- EGR1 (early growth response 1): involved in, IMP PMID:20018936

Further genes annotated to more specific terms (117):
- AMER1 (APC membrane recruitment protein 1)
- ANGPT1 (angiopoietin 1)
- ARNT (aryl hydrocarbon receptor nuclear translocator)
- ARRDC3 (arrestin domain containing 3)
- ARRDC4 (arrestin domain containing 4)
- AXIN1 (axin 1)
- BCL10 (BCL10 immune signaling adaptor)
- BIRC2 (baculoviral IAP repeat containing 2)
- BIRC3 (baculoviral IAP repeat containing 3)
- BIRC7 (baculoviral IAP repeat containing 7)
- BIRC8 (baculoviral IAP repeat containing 8)
- BMI1 (BMI1 proto-oncogene, polycomb ring finger)
- CAV1 (caveolin 1)
- CDC14B (cell division cycle 14B)
- CDC20 (cell division cycle 20)
- CDK5RAP3 (CDK5 regulatory subunit associated protein 3)
- CDKN2A (cyclin dependent kinase inhibitor 2A)
- CENPS (centromere protein S)
- CENPX (centromere protein X)
- COMMD1 (copper metabolism domain containing 1)
- CRY1 (cryptochrome circadian regulator 1)
- CUL3 (cullin 3)
- DCUN1D1 (defective in cullin neddylation 1 domain containing 1)
- DCUN1D2 (defective in cullin neddylation 1 domain containing 2)
- DCUN1D3 (defective in cullin neddylation 1 domain containing 3)
- DCUN1D4 (defective in cullin neddylation 1 domain containing 4)
- DCUN1D5 (defective in cullin neddylation 1 domain containing 5)
- DDX3X (DEAD-box helicase 3 X-linked)
- DERL1 (derlin 1)
- DNAJA3 (DnaJ heat shock protein family (Hsp40) member A3)
- DNAJB2 (DnaJ heat shock protein family (Hsp40) member B2)
- FAM107A (family with sequence similarity 107 member A)
- FAM170A (family with sequence similarity 170 member A)
- FANCI (FA complementation group I)
- FANCM (FA complementation group M)
- FBXO33 (F-box protein 33)
- FBXO4 (F-box protein 4)
- FBXW7 (F-box and WD repeat domain containing 7)
- FZR1 (fizzy and cell division cycle 20 related 1)
- GABARAP (GABA type A receptor-associated protein)
- GNL3 (G protein nucleolar 3)
- GSK3A (glycogen synthase kinase 3 alpha)
- GSK3B (glycogen synthase kinase 3 beta)
- HAMP (hepcidin antimicrobial peptide)
- HDAC3 (histone deacetylase 3)
- HDAC4 (histone deacetylase 4)
- HSPA5 (heat shock protein family A (Hsp70) member 5)
- HSPBP1 (HSPA (Hsp70) binding protein 1)
- HUWE1 (HECT, UBA and WWE domain containing E3 ubiquitin protein ligase 1)
- INAVA (innate immunity activator)
- IP6K2 (inositol hexakisphosphate kinase 2)
- KCTD10 (potassium channel tetramerization domain containing 10)
- KDM1A (lysine demethylase 1A)
- KLHL40 (kelch like family member 40)
- LAPTM5 (lysosomal protein transmembrane 5)
- LRRK2 (leucine rich repeat kinase 2)
- MAGEA2 (MAGE family member A2)
- MAGEC2 (MAGE family member C2)
- MALT1 (MALT1 paracaspase)
- MAPK9 (mitogen-activated protein kinase 9)
- MARCHF7 (membrane associated ring-CH-type finger 7)
- MTA1 (metastasis associated 1)
- MUL1 (mitochondrial E3 ubiquitin protein ligase 1)
- MYCBP2 (MYC binding protein 2)
- NDFIP1 (Nedd4 family interacting protein 1)
- NDFIP2 (Nedd4 family interacting protein 2)
- NOD2 (nucleotide binding oligomerization domain containing 2)
- NOP53 (NOP53 ribosome biogenesis factor)
- NSMCE3 (NSE3 component of SMC5/6 complex)
- PAXIP1 (PAX interacting protein 1)
- PDCD6 (programmed cell death 6)
- PEF1 (penta-EF-hand domain containing 1)
- PHF23 (PHD finger protein 23)
- PIAS1 (protein inhibitor of activated STAT 1)
- PIAS3 (protein inhibitor of activated STAT 3)
- PIAS4 (protein inhibitor of activated STAT 4)
- PINK1 (PTEN induced kinase 1)
- PRICKLE1 (prickle planar cell polarity protein 1)
- PRKN (parkin RBR E3 ubiquitin protein ligase)
- PSMD10 (proteasome 26S subunit, non-ATPase 10)
- PTPN22 (protein tyrosine phosphatase non-receptor type 22)
- PTTG1IP (PTTG1 interacting protein)
- RASD2 (RASD family member 2)
- RASSF1 (Ras association domain family member 1)
- RBX1 (ring-box 1)
- RIPK2 (receptor interacting serine/threonine kinase 2)
- RPS2 (ribosomal protein S2)
- RWDD3 (RWD domain containing 3)
- SAE1 (SUMO1 activating enzyme subunit 1)
- SENP2 (SUMO specific peptidase 2)
- SEPTIN4 (septin 4)
- SPHK1 (sphingosine kinase 1)
- SPRTN (SprT-like N-terminal domain)
- SPSB4 (splA/ryanodine receptor domain and SOCS box containing 4)
- STUB1 (STIP1 homology and U-box containing protein 1)
- TANK (TRAF family member associated NFKB activator)
- TBC1D7 (TBC1 domain family member 7)
- TNIP1 (TNFAIP3 interacting protein 1)
- TOLLIP (toll interacting protein)
- TRAF6 (TNF receptor associated factor 6)
- TRIB3 (tribbles pseudokinase 3)
- TSPYL5 (TSPY like 5)
- UBA2 (ubiquitin like modifier activating enzyme 2)
- UBB (ubiquitin B)
- UBE2C (ubiquitin conjugating enzyme E2 C)
- UBE2D1 (ubiquitin conjugating enzyme E2 D1)
- UBE2L3 (ubiquitin conjugating enzyme E2 L3)
- UBE2N (ubiquitin conjugating enzyme E2 N)
- UBE2S (ubiquitin conjugating enzyme E2 S)
- UBE2V1 (ubiquitin conjugating enzyme E2 V1)
- UBE2V2 (ubiquitin conjugating enzyme E2 V2)
- UBE3A (ubiquitin protein ligase E3A)
- UBQLN1 (ubiquilin 1)
- VCP (valosin containing protein)
- WFS1 (wolframin ER transmembrane glycoprotein)
- XIAP (X-linked inhibitor of apoptosis)
- ZC3H12A (zinc finger CCCH-type containing 12A)
